Gene list: NCI-H1573
Species: Homo sapiens
Database: Harmonizome dataset COSMIC Cell Line Gene CNV Profiles
Description: disease: adenocarcinoma (lung primary) (Cell Line Ontology, CLO_0008002)
Set type: cell line
Association: gene-cell line associations by copy number variation of gene across cell lines
Measurement: copy number variation by microarray

High copy number (61):
- SLC6A2 (solute carrier family 6 member 2)
- CES1P2 (carboxylesterase 1 pseudogene 2)
- CES1 (carboxylesterase 1)
- GGTLC1 (gamma-glutamyltransferase light chain 1)
- CST5 (cystatin D)
- CST4 (cystatin S)
- CST2 (cystatin SA)
- CST1 (cystatin SN)
- CST3 (cystatin C)
- CST9L (cystatin 9 like)
- CST9 (cystatin 9)
- CST8 (cystatin 8)
- CST13P (cystatin 13, pseudogene)
- PPP1R3A (protein phosphatase 1 regulatory subunit 3A)
- CSTL1 (cystatin like 1)
- CST11 (cystatin 11)
- NXT1 (nuclear transport factor 2 like export factor 1)
- MIR3666 (microRNA 3666)
- GZF1 (GDNF inducible zinc finger protein 1)
- NAPB (NSF attachment protein beta)
- FOXP2 (forkhead box P2)
- MDFIC (MyoD family inhibitor domain containing)
- TFEC (transcription factor EC)
- TES (testin LIM domain protein)
- CFTR (CF transmembrane conductance regulator)
- WNT2 (Wnt family member 2)
- ST7-OT3 (ST7 overlapping transcript 3)
- CTTNBP2 (cortactin binding protein 2)
- ASZ1 (ankyrin repeat, SAM and basic leucine zipper domain containing 1)
- CAV2 (caveolin 2)
- CAV1 (caveolin 1)
- ST7-AS2 (ST7 antisense RNA 2)
- ST7-AS1 (ST7 antisense RNA 1)
- ST7 (suppression of tumorigenicity 7)
- ST7-OT4 (ST7 overlapping transcript 4)
- MET (MET proto-oncogene, receptor tyrosine kinase)
- CAPZA2 (capping actin protein of muscle Z-line subunit alpha 2)
- HPVC1
- VSTM2A (V-set and transmembrane domain containing 2A)
- VOPP1 (VOPP1 WW domain binding protein)
- LANCL2 (LanC like glutathione S-transferase 2)
- SEC61G (SEC61 translocon subunit gamma)
- EGFR-AS1 (EGFR antisense RNA 1)
- EGFR (epidermal growth factor receptor)
- SNORA25 (small nucleolar RNA, H/ACA box 25)
- CES1P1 (carboxylesterase 1 pseudogene 1)
- LINC00421 (long independently transcribed non-coding RNA 421)
- ANKRD26P3 (ankyrin repeat domain 26 pseudogene 3)
- ANKRD20A9P (ankyrin repeat domain 20 family member A9, pseudogene)
- TPTE2 (transmembrane phosphoinositide 3-phosphatase and tensin homolog 2)
- RNU6-52P (RNA, U6 small nuclear 52, pseudogene)
- LINC00442 (long independently transcribed non-coding RNA 442)
- TUBA3C (tubulin alpha 3c)
- FLJ33581
- LOC284788 (uncharacterized LOC284788)
- LINC00656 (long independently transcribed non-coding RNA 656)
- THBD (thrombomodulin)
- SSTR4 (somatostatin receptor 4)
- CD93 (CD93 molecule)
- FOXA2 (forkhead box A2)
- LINC00261 (long independently transcribed non-coding RNA 261)

Low copy number (2):
- PRKN (parkin RBR E3 ubiquitin protein ligase)
- MACROD2-AS1 (MACROD2 antisense RNA 1)
